Organism: Homo sapiens
Source: miEAA, miRPathDB GO Biological process mature

microRNAs (2):
hsa-miR-193b-3p, hsa-miR-149-5p

microRNA set: release from viral latency
